Gene list: mmu-miR-450b-5p
Species: Mus musculus
Database: Enrichr library miRTarBase 2017
Set type: experimentally supported targets of a microRNA
Resource: http://mirtarbase.mbc.nctu.edu.tw/

Genes (42):
Aff1 Akap10 Ammecr1l Bach2 Btnl9 C16ORF91 Cabp5 Cbx6 Cdh4 Cdyl2 Celf2 Ctdspl2 Dhdh Enox2 Ern2 Fam227a Hjurp Hoxc10 Ildr2 Irak1 Mdc1 Mllt1 Nos3 Npm3 Pax9
Peg3 Pgm2l1 Prrg1 Ralgps2 Rell1 Runx1 Sel1l Sgms1 Slc7a10 Spen Stk10 Tfb2m Ube2k Ubxn2b Vcan Zbtb21 Zmat1
